# photoreceptor distal connecting cilium

Organism: Bos taurus
Source: Gene Ontology annotations
Aspect: cellular component
Evidence codes: IEA electronic annotation

The distal region of the photoreceptor connecting cilium is structurally unique to the photoreceptor and is maintained by retina-specific protein, SPATA7, and its interacting partners RPGR and RPGRIP1. It is essential for photoreceptor sensory cilium stability.

Genes annotated directly (3):
- NPHP4 (nephrocystin 4): located in, IEA
- RPGR (retinitis pigmentosa GTPase regulator): located in, IEA
- RPGRIP1 (RPGR interacting protein 1): located in, IEA

Identifier: GO:0120206
Parent terms: is a cellular anatomical structure; part of photoreceptor connecting cilium
